microRNA set: PSPH
Species: Homo sapiens
Database: miEAA, miRTarBase mature

microRNAs (17):
- hsa-miR-3658
- hsa-miR-3163
- hsa-miR-122-5p
- hsa-miR-296-3p
- hsa-miR-1304-3p
- hsa-miR-4729
- hsa-miR-7856-5p
- hsa-miR-1208
- hsa-miR-6760-3p
- hsa-miR-496
- hsa-miR-16-5p
- hsa-miR-483-5p
- hsa-miR-1303
- hsa-miR-5696
- hsa-miR-340-5p
- hsa-miR-3691-3p
- hsa-miR-4444
